Organism: Homo sapiens
Source: Harmonizome dataset CTD Gene-Chemical Interactions
Set type: chemical
Association: gene-chemical associations by manual literature curation
Measurement: association by literature curation

Genes (23):
- XIAP (X-linked inhibitor of apoptosis)
- HSD17B2 (hydroxysteroid 17-beta dehydrogenase 2)
- CTNNB1 (catenin beta 1)
- VEGFA (vascular endothelial growth factor A)
- HIF1A (hypoxia inducible factor 1 subunit alpha)
- COMT (catechol-O-methyltransferase)
- TJP1 (tight junction protein 1)
- UGT1A9 (UDP glucuronosyltransferase family 1 member A9)
- CTF1 (cardiotrophin 1)
- SULT1A1 (sulfotransferase family 1A member 1)
- SOD2 (superoxide dismutase 2)
- CCNB1 (cyclin B1)
- BCL2 (BCL2 apoptosis regulator)
- UGT1A7 (UDP glucuronosyltransferase family 1 member A7)
- CYP1A1 (cytochrome P450 family 1 subfamily A member 1)
- UGT1A10 (UDP glucuronosyltransferase family 1 member A10)
- PRDX4 (peroxiredoxin 4)
- UGT1A8 (UDP glucuronosyltransferase family 1 member A8)
- AQP1 (aquaporin 1 (Colton blood group))
- UGT1A1 (UDP glucuronosyltransferase family 1 member A1)
- UGT1A3 (UDP glucuronosyltransferase family 1 member A3)
- TUBB4A (tubulin beta 4A class IVa)
- AQP4 (aquaporin 4)

Gene set: 2-methoxyestradiol
Link: http://ctdbase.org/detail.go?type=chem&acc=C022830
